Erythroplakia
Homo sapiens, Enrichr library Rare Diseases GeneRIF ARCHS4 Predictions

Set type: genes associated with a disease
Resource: https://www.ncbi.nlm.nih.gov/gene/about-generif

Genes (200):
OASL, GRAMD1A, PTGS2, CCL3L1, FLVCR2, ICAM1, GADD45B, KMO, EPOP, SPSB1, TOM1, RASL11A, DRAM1, IFIH1, MAP2K3, GPR84, NEURL3, FCAMR, RHOG, ACOD1, MYO9B, CHST7, TYROBP, TNFAIP2, KCNN4,
IL10RA, CCL3L3, PARP12, ADORA2A, HELZ2, HCK, PIM3, WI2-1896O14.1, CD83, STAB1, MSC, LILRB4, SIRPA, CEBPB, XXBAC-BPG116M5.17, SLC43A2, ARID5A, MAP3K8, MMP19, GBP1, USP12, RAB7B, ELL, CD163, UNC93B1,
RSAD2, CD4, DHX58, RIPK1, MMP9, PFKFB3, FOLR2, ELF4, EMILIN2, TAP1, PTPN1, FNIP2, SBNO2, PLEKHO1, GCH1, IRF5, AMPD3, COXFA4L3, ISG20, EPSTI1, CXCL8, PIK3R5, TSLP, BCL2A1, SQOR,
STAT5A, RNASE1, RELB, TRAF1, IL1A, TMEM51, IER3, TRIP10, IFNB1, PILRA, CXCL2, STX11, NIPAL4, IFIT3, TYMP, IFIT2, LGALS9, LILRB1, IRF7, ZNFX1, LILRB2, IRAK2, NINJ1, GBP2, PTX3,
TNFSF9, PLAUR, EHD1, PDGFB, MOB3C, INSIG1, ADGRE2, CCL3, PLEKHM2, NFKB1, TRIM25, LAMP1, TNIP1, VAV1, C1QC, OSCAR, MAPKAPK2, RNF19B, SGPP2, GPR132, PML, SIGLEC1, CXCL3, CREG1, CLCF1,
GRN, MAN2B1, FFAR3, SPHK1, MX2, TNFRSF1B, BCL3, CD80, SLC25A28, SOCS3, CTSZ, TICAM1, CASP5, LCP2, SLC2A6, ARHGAP31, ABCD1, CDKN1A, FOSL2, GPR137B, ZNRF2, TNFAIP8, IFI35, CXCL1, CD40,
SLAMF1, ISG15, METRNL, PSAP, FTL, LACTB, CHMP4B, SOCS1, DUSP2, CSF3, TNIP3, NFKB2, CMPK2, IL1RN, OGFR, SERPINB2, TSPAN33, LITAF, CH507-9B2.1, SLAMF7, IL27, ZC3H12A, BATF2, DUSP5, IL15RA,
NFKBIE, SRC, C1QA, IL1B, FCGRT, B4GALT5, CD68, IL6, RP11-12A2.1, CCRL2, CYP27B1, CD274, DOT1L, TNF, SOD2, MGAT1, NPC2, P2RX7, ABTB2, SLC15A3, CCR5, LILRB5, IL10, ADPRH, LGMN
